Organism: Rattus norvegicus
Source: Gene Ontology annotations
Aspect: biological process
Evidence codes: ISO sequence orthology

Genes annotated directly (1):
- Cnbp (CCHC-type zinc finger, nucleic acid binding protein): involved in, ISO

GO term: G-quadruplex DNA formation
A DNA metabolic process that results in the formation of G-quadruplex DNA structures, in which groups of four guanines adopt a flat, cyclic Hoogsteen hydrogen-bonding arrangement known as a guanine tetrad or G-quartet. The stacking of several layers of G-quartets forms G-quadruplexes, in which one or more DNA single strands are assembled in parallel and/or antiparallel, with interactions that can be either intra- or intermolecular in nature.
Identifier: GO:0071919
Synonyms: G quadruplex DNA formation; G quartet DNA formation; G-quartet DNA formation
Parent terms: is a DNA metabolic process
